# D-2-hydroxyglutaric aciduria

Organism: Homo sapiens
Source: Orphanet rare diseases and associated genes

D-2-hydroxyglutaric aciduria (D-2-HGA) is a rare clinically variable neurological form of 2-hydroxyglutaric aciduria characterized biochemically by elevated D-2-hydroxyglutaric acid (D-2-HG) in the urine, plasma and cerebrospinal fluid.

Associated genes (2):
- D2HGDH (D-2-hydroxyglutarate dehydrogenase): disease-causing germline mutation(s), PMID:20020533
- IDH2 (isocitrate dehydrogenase (NADP(+)) 2): disease-causing germline mutation(s) (gain of function), PMID:20847235

Identifier: ORPHA:79315
Parent terms: is a 2-hydroxyglutaric aciduria
